# alpha-1,3-mannosylglycoprotein 2-beta-N-acetylglucosaminyltransferase activity

Organism: Drosophila melanogaster
Source: Gene Ontology annotations
Aspect: molecular function
Evidence codes: IBA biological aspect of ancestor; IDA direct assay; IEA electronic annotation

Catalysis of the reaction: 3-(alpha-D-mannosyl)-beta-D-mannosyl-R + UDP-N-acetyl-alpha-D-glucosamine = 3-(2-[N-acetyl-beta-D-glucosaminyl]-alpha-D-mannosyl)-beta-D-mannosyl-R + H+ + UDP.

Genes annotated directly (1):
- Mgat1 (Mannosyl (alpha-1,3-)-glycoprotein beta-1,2-N-acetylglucosaminyltransferase): enables, IDA PMID:15271988; IDA PMID:16522637; IEA; IBA

Identifier: GO:0003827
Synonyms: alpha-1,3-mannosylglycoprotein beta-1,2-N-acetylglucosaminyltransferase activity
Parent terms: is a acetylglucosaminyltransferase activity; is a catalytic activity, acting on a glycoprotein
